NONHSAG046977
Homo sapiens, miEAA, NPInter mature

microRNAs (7):
hsa-miR-141-3p, hsa-miR-186-3p, hsa-miR-190a-5p, hsa-miR-190b-5p, hsa-miR-30e-3p, hsa-miR-33a-3p, hsa-miR-33b-3p
